Interleukin 1 receptor accessory protein (IL1RAP)
Therapeutic Target Database, clinical trial target

Gene: IL1RAP
Synonyms: Interleukin1 receptor 3; Interleukin-1 receptor accessory protein; Interleukin-1 receptor 3; IL1RAcP; IL1R3; IL1 receptor accessory protein; IL-1RAcP; IL-1R3; IL-1R-3; IL-1 receptor accessory protein; C3orf13
Class: Cytokine receptor
Function: Coreceptor with IL1R1 in the IL-1 signaling system. Associates with IL1R1 bound to IL1B to form the high affinity interleukin-1 receptor complex which mediates interleukin-1-dependent activation of NF-kappa-B and other pathways. Signaling involves the recruitment of adapter molecules such as TOLLIP, MYD88, and IRAK1 or IRAK2 via the respective TIR domains of the receptor/coreceptor subunits. Recruits TOLLIP to the signaling complex. Does not bind to interleukin-1 alone; binding of IL1RN to IL1R1, prevents its association with IL1R1 to form a signaling complex. The cellular response is modulated through a non-signaling association with the membrane IL1R2 decoy receptor. Coreceptor for IL1RL1 in the IL-33 signaling system. Can bidirectionally induce pre- and postsynaptic differentiation of neurons by trans-synaptically binding to PTPRD. May play a role in IL1B-mediated costimulation of IFNG production from T-helper 1 (Th1) cells. Coreceptor for IL1RL2 in the IL-36 signaling system.

Drugs by highest clinical status
Phase 1: CAN04
